# Cystic Liver Disease

Organism: Homo sapiens
Source: Enrichr library GeDiPNet 2023
Set type: genes associated with a disease
Resource: http://gedipnet.bicnirrh.res.in/

Genes (17):
- ALG8 (ALG8 alpha-1,3-glucosyltransferase)
- ALG9 (ALG9 alpha-1,2-mannosyltransferase)
- B9D1 (B9 domain containing 1)
- B9D2 (B9 domain containing 2)
- CC2D2A (coiled-coil and C2 domain containing 2A)
- CEP290 (centrosomal protein 290)
- CEP55 (centrosomal protein 55)
- CSPP1 (centrosome and spindle pole associated protein 1)
- MKS1 (MKS transition zone complex subunit 1)
- RPGRIP1 (RPGR interacting protein 1)
- RPGRIP1L (RPGRIP1 like)
- TCTN2 (tectonic family member 2)
- TMEM107 (transmembrane protein 107)
- TMEM216 (transmembrane protein 216)
- TMEM231 (transmembrane protein 231)
- TMEM67 (transmembrane protein 67)
- WDPCP (WD repeat containing planar cell polarity effector)
